Organism: Rattus norvegicus
Source: Reactome, Enrichment Map gene sets
Note: members projected from human orthologs

Genes (8):
- AC132020.1
- Dlst (dihydrolipoamide S-succinyltransferase)
- Gldc (glycine decarboxylase)
- Kgd4 (alpha-ketoglutarate dehydrogenase subunit 4)
- Amt (aminomethyltransferase)
- Ogdh (oxoglutarate dehydrogenase)
- Gcsh (glycine cleavage system protein H)
- Dld (dihydrolipoamide dehydrogenase)

Pathway: Glycine degradation
Identifier: 10186597
